Disease: spermatogenic failure 4
Species: Rattus norvegicus
Database: Alliance of Genome Resources disease annotations
Description: A spermatogenic failure that is characterized by autosomal dominant inheritance of nonobstructive azoospermia caused by meiotic abnormalities that has material basis in mutation in the SYCP3 gene on chromosome 12q23.
Identifier: DOID:0070176
Synonyms: Arrest of Spermatogenesis; Azoospermia Due To Perturbations Of Meiosis; Azoospermia With Maturation Arrest; Spermatogenesis arrest; SPERMATOGENESIS MATURATION ARREST; SPGF4
Parent terms: is a autosomal dominant disease; is a spermatogenic failure; is a azoospermia
Evidence codes: IEA electronic annotation

Associated genes (1):
- Sycp3 (synaptonemal complex protein 3): implicated via orthology, IEA based on SYCP3 (Hsa)
